Gene set: PMC3702285-cddis2013211x6.pdf-342-MAPK7 MAPK7
Species: Homo sapiens
Database: Enrichr library Rummagene kinases
Study: PMC3702285
Set type: gene sets mined from supplementary tables of open-access papers
Resource: https://rummagene.com/

Genes (49):
PFDN5, AQP5, TAF4, BRAP, BTF3, TPCN1, PCID2, KLHL5, SLF2, ADNP2, AGPAT3, LRRC37A2, UBE2D3, RGS2, CLCNKA, CSPP1, DOLPP1, PLB1, DRG2, ABRAXAS1, SFT2D2, GJA1, LRRC37A3, MAP3K10, HSD17B10,
OPRK1, COPS4, ZNF462, ZC3H7A, DENND4C, KLF8, SMARCAL1, SLC17A7, IL1RAP, KLF16, IAH1, NOSIP, LRRC37B, CLCNKB, CD34, CFDP1, BAZ1A, ADPRHL1, LRRC37A, CNGB1, HMGN1, SLC25A23, BAG2, HRCT1
